Sphingosine
Homo sapiens, Enrichr library Metabolomics Workbench Metabolites 2022

Set type: enzymes and proteins linked to a metabolite
Resource: https://www.metabolomicsworkbench.org/

Genes (12):
- ACER2 (alkaline ceramidase 2)
- ASAH1 (N-acylsphingosine amidohydrolase 1)
- ASAH2 (N-acylsphingosine amidohydrolase 2)
- CERS1 (ceramide synthase 1)
- CERS2 (ceramide synthase 2)
- CERS3 (ceramide synthase 3)
- CERS5 (ceramide synthase 5)
- CERS6 (ceramide synthase 6)
- SGPP1 (sphingosine-1-phosphate phosphatase 1)
- SGPP2 (sphingosine-1-phosphate phosphatase 2)
- SPHK1 (sphingosine kinase 1)
- SPHK2 (sphingosine kinase 2)
